Organism: Mus musculus
Source: CellMarker 2.0
Tissue: Colon
Condition: Colon Cancer

Marker genes (8):
- Ncr1 (natural cytotoxicity triggering receptor 1): experiment (PMID 34417435)
- Klrb1a (killer cell lectin-like receptor subfamily B member 1A): experiment (PMID 34417435)
- Klrd1 (killer cell lectin-like receptor, subfamily D, member 1): experiment (PMID 34417435)
- Gzma (granzyme A): experiment (PMID 34417435)
- Gzmg (granzyme G): experiment (PMID 34417435)
- Tyrobp (TYRO protein tyrosine kinase binding protein): experiment (PMID 34417435)
- Klrb1f (killer cell lectin-like receptor subfamily B member 1F): experiment (PMID 34417435)
- Gzmc (granzyme C): experiment (PMID 34417435)

Cell type: Natural killer cell, Colon, Colon Cancer
Cell Ontology: CL:0000623
Papers: BCL9 regulates CD226 and CD96 checkpoints in CD8 T cells to improve PD-1 response in cancer +. Signal transduction and targeted therapy 2021 (PMID 34417435)
